Organism: Homo sapiens
Source: Enrichr library PFOCR Pathways 2023
Set type: genes read from a pathway figure of a published paper
Resource: https://pfocr.wikipathways.org/

Genes (10):
KEAP1, MAF, MAK, MTOR, PDK1, PLP2, PTEN, RHEB, TSC1, TSC2

Gene list: PMC7352479 F2
Study: PMC7352479
